Transcription factor: NFKB1 (nuclear factor kappa B subunit 1)
Species: Homo sapiens
Database: ChEA3 tissue library, lung
Content: genes co-expressed with the factor in samples of this tissue

Co-expressed genes (300):
IRAK2, TNFRSF18, PNRC1, RELB, CREM, SLC2A3, STAT5A, GNA13, SYTL3, NFIL3, GNA15, PIM3, MAP3K8, PDE4A, SMAP2, BTG1, TNFRSF1B, PIM2, SIAH2, DDIT4, RP11-61L23.2, ADORA2A, NOD2, DNAJB9, HILPDA,
IL4I1, TNFRSF4, NFKBIE, AC125232.1, RAB8B, TRAF1, PIM1, DUSP10, PHF1, NINJ1, ARID5A, CYTIP, RASSF5, ID2, DUSP2, IRF8, NFKBIA, MAP2K3, IL2RA, ZHX2, XCL1, CD300A, ALDOC, HBP1, FES,
CHST7, PIK3AP1, RIN3, PITPNC1, FTH1, ZC3H12A, ANKRD37, BCL3, TAP1, GBP2, CD83, TRBJ2-2, PTGER4, RHBDD2, FNBP1, RNF19B, FYN, P4HA1, ITPKB, JAK1, SELENOK, SLC15A4, CD7, IL2RG, TMEM120A,
TIFA, CSF2, ADAM8, HAPLN3, ALKBH5, IRF1, N4BP3, GPBP1, MAP3K3, SERPINB9, DEDD2, NFATC1, ZNF410, IER5, TNIP2, FBXL14, TERF2IP, BMAL1, UBE2D3, INSIG1, CSRNP1, NSMCE3, HLA-B, DDX24, CLEC2B,
SESN1, PLCL2, PPP3CC, THAP2, GPR84, TRBJ2-1, ARRDC2, TBC1D10A, CCNG2, RP11-651P23.4, RAB9A, SIGLEC7, RALGDS, ELL, CYTH1, BHLHE40, PIK3IP1, SIPA1, RIPK2, TASL, CCR7, RORA, RNF10, GPR183, GCH1,
SRGN, XCL2, SLC7A5P2, TRBJ1-3, PPP1R16B, LITAF, HSPA6, FOXO1, HLA-A, GFI1, KLRB1, TNFAIP3, IRF4, ORAI1, SIK3, CCSER2, SH2D1B, CD53, CYRIA, RUNX3, CREBRF, XBP1, IL23R, HSPA7, ADGRE5,
PPTC7, TSC22D3, SLC71A1, WTAP, TNF, SNAI3, MGAT1, FBXL15, TREX1, CCL3L3, RP11-887P2.3, TRBJ1-5, UBC, KMT2E, TOX2, GTPBP1, INPP5D, TCF7, IL18R1, TRBJ2-4, PPP1R15A, BIRC3, TNFSF9, TMIGD2, GATA3,
CSGALNACT2, ZNF296, SERTAD1, PLEKHO2, METRNL, STK17A, MAP2K1, NONOP2, EIF4EP2, RLF, RHOH, DNAJB1, BATF, JMJD6, TNFSF11, KLF6, PDE4B, LCP1, ABHD17B, IL12RB2, CCL3, ERN1, CNOT8, ITPRIP, PRKCH,
BTG3, SH3TC1, RHBDF2, TNFAIP8, PELI1, GYPC, KLHL21, HLA-C, CORO7, HECA, GUK1, IL21R, CCDC117, ARF6, ELMO2, IRF7, CCR8, RELT, FRAT2, NFKB2, TRBJ2-7, CDC42SE2, TRGJ1, TRGJ2, P2RX5,
BANP, ISG20, RPS6KA1, RASGRP1, C3AR1, TRDC, STX11, JUND, TFEB, SLAMF9, CHIC2, FBXO42, DEF6, CYLD, STAT5B, RFTN1, ZBTB2, GNAI2, TICAM1, EFHD2, FEZ1, BACH2, P2RY10, PREX1, DUSP1,
NR4A2, LRRC8C, SMAD7, RSBN1, MYO1G, PLK3, IGFLR1, NR3C1, TRBJ2-3, RAB39B, EIF4A1P4, MXI1, LYN, NCF1C, MAT2B, LPXN, UBAP1, DUSP8, RP11-478C6.2, CCL20, ARL4C, SPRY1, BCL2A1, SEC24A, S1PR5,
ZC3HAV1, GABPB1, MTFP1, SAMSN1, IL10RB, ITGB2, NDEL1, IFNGR2, TPI1, IL10RA, RP4-738P11.4, ZNF574, PDXP, TRGC1, PLIN2, GRK2, FAM107B, LYSMD2, CERK, NCF1, HSPA1A, S1PR4, DHRS13, FOSL2, TANK
